# CCNK

Organism: Homo sapiens
Source: miEAA, miRTarBase mature

microRNAs (22):
hsa-miR-216b-3p, hsa-miR-128-3p, hsa-miR-181b-5p, hsa-miR-27b-3p, hsa-miR-484, hsa-miR-3681-3p, hsa-miR-216a-3p, hsa-miR-181a-5p, hsa-miR-4781-3p, hsa-miR-377-3p, hsa-miR-296-3p, hsa-miR-4262, hsa-miR-513a-5p, hsa-let-7b-5p, hsa-miR-144-3p, hsa-miR-181d-5p, hsa-miR-181c-5p, hsa-miR-4647, hsa-miR-567, hsa-miR-27a-3p, hsa-miR-4662b, hsa-miR-4426
